Organism: Homo sapiens
Source: Human Phenotype Ontology gene annotations

Genes with this phenotype in their diseases (1):
- CLN3 (CLN3 lysosomal/endosomal transmembrane protein, battenin): retinitis pigmentosa 101 (OMIM:621548, 4/4)

Further genes annotated to more specific terms (2):
TLCD3B, TTLL5

Phenotype: Abnormal pattern electroretinogram
An anomalous response to a pattern electroretinogram (PERG), a particular kind of ERG obtained in response to contrast modulation of patterned visual stimuli at constant mean luminance-typically contrast-reversing gratings or checkerboards-whose characteristics are fundamentally different from those of the traditional ERG in response to diffuse flashes of light.
Identifier: HP:0030467
Parent terms: is a Abnormal electroretinogram
Child terms with annotated genes: Undetectable pattern electroretinogram (2)
